Organism: Danio rerio
Source: FishEnrichr library Phenotype GeneRIF Predicted zscore
Set type: genes predicted for the term from their co-expression with genes already linked to it

Genes (97):
nkx6-2 hspb1 cemip2 pou3f2b six3b smarca4a dld cdx4 col18a1a meox1 wnt5b fras1 pax3b dbx1b hoxd4a cdh2 ajuba plod1a sox2 epha4a hes6 nkx6-1 ccndx nr2e1 crabp2b
fezf2 pitx3 neurog1 ptch2 fzd7a wnt3a olig4 hoxb1a yap1 smyd1b znf503 gli2b otx2a cxcl12b fgf3 sae1 cdkn1ca ybx1 boc gli1 pes1 meis3 nog1 frem3 fgf8a
alcamb smarcc1a ascl1b dag1 lama1 notch3 hes3 col4a5 fbn3 dcbld2 foxc1a dlx3b col4a6 serpinh1b igf2bp1 efnb2b greb1 cyp26c1 tardbp lamb1a tfap2c rax her1 jam3b lfng
her8a isl2a msgn1 flncb gli2a nkx2.7 gar1 arf1 ewsr1a myf5 vangl2 cers2b sec31a dla smo bms1 gbx2 frem1b tfap2a hoxc9a smyhc1 cyp2aa9

Gene list: hindbrain neural plate
